positive regulation of branching involved in ureteric bud morphogenesis
Rattus norvegicus, Gene Ontology annotations

Any process that increases the rate, frequency or extent of branching involved in ureteric bud morphogenesis, the process in which the branching structure of the ureteric bud is generated and organized. The ureteric bud is an epithelial tube that grows out from the metanephric duct. The bud elongates and branches to give rise to the ureter and kidney collecting tubules.

Identifier: GO:0090190
Parent terms: is a positive regulation of multicellular organismal process; is a regulation of branching involved in ureteric bud morphogenesis; is a positive regulation of morphogenesis of an epithelium
Regulates: positively regulates branching involved in ureteric bud morphogenesis
Aspect: biological process
Evidence codes: IDA direct assay; IEA electronic annotation; IMP mutant phenotype; ISO sequence orthology; ISS sequence or structural similarity

Genes annotated directly (18):
- Tgfb1 (transforming growth factor, beta 1): involved in, IMP PMID:17537984
- Hoxb7 (homeo box B7): involved in, IEA; ISO
- Smo (smoothened, frizzled class receptor): involved in, ISS; ISO
- Lgr4 (leucine-rich repeat-containing G protein-coupled receptor 4): involved in, IEA; ISO
- Sall1 (spalt-like transcription factor 1): acts upstream of or within, ISO
- Lhx1 (LIM homeobox 1): involved in, ISS; IEA; ISO
- Gdnf (glial cell derived neurotrophic factor): involved in, IDA PMID:17522159; IMP PMID:17537984; IEA; ISO
- Nog (noggin): involved in, ISS; ISO
- Maged1 (MAGE family member D1): involved in, IEA; ISO
- Agtr1b (angiotensin II receptor, type 1b): involved in, IMP PMID:17537984; IEA
- Wnt2b (Wnt family member 2B): acts upstream of or within, ISO
- Sox8 (SRY-box transcription factor 8): involved in, ISS; IEA; ISO
- Sox9 (SRY-box transcription factor 9): involved in, ISS; IEA; ISO
- Agtr1a (angiotensin II receptor, type 1a): involved in, IMP PMID:17537984; IEA
- Agtr2 (angiotensin II receptor, type 2): involved in, IMP PMID:17537984; IEA; ISO
- Grem1 (gremlin 1, DAN family BMP antagonist): acts upstream of or within, ISO | involved in, ISO
- Bmp4 (bone morphogenetic protein 4): involved in, IMP PMID:17537984
- Six1 (SIX homeobox 1): acts upstream of or within, ISO | involved in, IEA; ISO

Genes annotated directly: involved in, ISO (4):
- Agt (angiotensinogen)
- Pax2 (paired box 2)
- Six4 (SIX homeobox 4)
- Vegfa (vascular endothelial growth factor A)
